regulation of macrophage inflammatory protein 1 alpha production
Mus musculus, Gene Ontology annotations

Any process that modulates the frequency, rate, or extent of production of macrophage inflammatory protein 1 alpha.

Identifier: GO:0071640
Synonyms: regulation of CCL3 production; regulation of chemokine (C-C motif) ligand 3 production; regulation of MIP-1a production
Parent terms: is a regulation of chemokine production
Regulates: regulates macrophage inflammatory protein-1 alpha production
Child terms with annotated genes: negative regulation of macrophage inflammatory protein 1 alpha production (3); positive regulation of macrophage inflammatory protein 1 alpha production (3)
Aspect: biological process
Evidence codes: IGI genetic interaction

Genes annotated directly (1):
- Trem2 (triggering receptor expressed on myeloid cells 2): involved in, IGI with ComplexPortal:CPX-1120 (occurs in microglial cell; has input UniProtKB:P10147) PMID:29518356

Further genes annotated to more specific terms (6):
- Arg2 (arginase type II)
- Camp (cathelicidin antimicrobial peptide)
- Mcoln2 (mucolipin 2)
- Mefv (Mediterranean fever)
- Sirpa (signal-regulatory protein alpha)
- Trpv4 (transient receptor potential cation channel, subfamily V, member 4)
